Organism: Rattus norvegicus
Source: Alliance of Genome Resources disease annotations
Evidence codes: IEA electronic annotation

Associated genes (2):
- Kdr (kinase insert domain receptor): marker via orthology, IEA based on KDR (Hsa)
- Ptgs1 (prostaglandin-endoperoxide synthase 1): marker via orthology, IEA based on PTGS1 (Hsa)

Further genes annotated to more specific terms (3):
- Uchl1 (ubiquitin C-terminal hydrolase L1)
- Mtus1 (microtubule associated scaffold protein 1)
- Mir155 (microRNA 155)

Disease: salivary gland carcinoma
A salivary gland cancer that has material basis in epithelial cells.
Identifier: DOID:0050904
Parent terms: is a carcinoma; is a salivary gland cancer
Child terms with annotated genes: salivary gland adenoid cystic carcinoma (3)
